Gene set: RNA polymerase III transcription factor complex (GO:0090576)
Species: Drosophila melanogaster
Database: FlyEnrichr library GO Cellular Component 2018
Set type: genes annotated to a Gene Ontology cellular component

Genes (9):
Trf, CG42588, CG7099, Tbp, Brf, l(2)37Cd, Trf2, CG8950, Bdp1
